Set: HCC1806 BREAST TenPx14
Species: Homo sapiens
Database: Enrichr library CCLE Proteomics 2020
Set type: proteins with high abundance in a cell line or tissue by mass spectrometry
Resource: https://portals.broadinstitute.org/ccle

Genes (706):
ELFN2, MBOAT1, ARHGAP11A, ERGIC2, RHOJ, ECHS1, GGCX, RBAK, CTDNEP1, PACSIN3, BCL2L12, SAGE1, STT3A, ANKRD22, NHSL3, TFAP2B, CT45A1, KDM2A, VWA8, MRS2, FPGS, ANTKMT, ZFPL1, ERLIN1, KIFC1,
ESRP1, RAB11FIP5, PGAM5, DDX56, ZNF808, FAM111B, LMLN, HVCN1, PCNX3, NOC2L, TVP23C, NPAT, ACTL6B, PTPN3, STXBP5L, NRG1, SLC12A6, CENPF, SEMA6B, CDH10, ATP13A3, KIF20A, PITRM1, MFAP3, RBM34,
SLC9A1, RRP36, KIF18A, MRPS18B, IL36G, ABCC5, ZFP64, CTDSPL2, RASA4, ZFHX4, MRPL10, CLDN7, XDH, PCF11, DONSON, LAD1, RPS19BP1, PLEKHA4, ITPR3, BCL7C, MRPL11, IBA57, ZNF91, SLF1, VEGFC,
SMIM13, FASTKD2, SPOP, ZBTB11, MKS1, FAT2, NAT10, PRKRA, FRMD3, DYSF, CYP20A1, ANKH, AXIN1, CCDC77, SGPL1, RNF169, MYORG, TMEM39A, TRPV4, DBP, MKI67, PLEKHA3, LRRC8D, TFAP4, ECSIT,
RADX, ZNF845, CLDND1, ADIPOR1, BID, FAT3, TMX2, FGB, MFAP3L, MRPS27, LLGL1, MACO1, ORC1, SKAP2, NFE2L1, VCF1, MICALL1, RRP8, NDUFC2, ATPAF1, LRRC1, CEBPZ, FGFR2, PGBD3, KLK5,
ZCCHC10, RSF1, FDX1, HYOU1, SLC35G2, MGME1, METTL15, OAT, POM121, CCDC47, EXT2, ARL4A, H1-1, LVRN, ZSCAN5A, SMIM7, PHLDA1, CWC22, PDP2, HTATIP2, GID4, ICMT, ZNF324, MAB21L1, RBP7,
PRELID3B, KDM5B, RANBP9, TXNDC15, ZFR, PPRC1, SLC7A5, GALNT14, FGFBP1, BAHD1, PORCN, PIAS4, PEMT, WDR75, FSTL3, ERAL1, VAMP3, SRFBP1, CLCN2, EPHB3, MARK1, EFR3A, PDHX, FBXO11, N4BP2L2,
PXMP2, SLC5A6, ANKLE2, MAN2A1, PRDM2, ZNF205, MGA, TEAD3, TSPAN14, JOSD1, MRPL13, AGPS, JPH3, ADCY10, CCT5, ADAP1, JDP2, MARS2, GOLGA3, ALG5, PLEKHF1, UFSP2, SLITRK6, CCDC150, NUP153,
MED12L, STK11IP, ZBTB4, BTBD10, UEVLD, EXPH5, COA8, MTARC2, POLDIP3, SEC61B, FA2H, OLR1, PWWP2B, TRAF7, FANCF, MCUR1, NSUN3, CD44, DDX27, ZNF319, RAB36, PKN3, TCHP, ADCY9, KLF5,
GPS2, TAF5, PDIA6, SNED1, PDIA3, SOX15, CTC1, ACP5, SUN1, ALG12, MTREX, OTULINL, PHLDA3, MCPH1, TMEM9B, CMTM6, ESF1, SLC7A11, SCRIB, ZNF518A, FBXO3, CENPK, FASTKD3, MGST1, CALB1,
JARID2, NDUFAF7, MREG, PAOX, ATAD2B, TONSL, NARS2, hCG 1988162, MBD4, HMGXB4, DAAM1, PHF1, CIT, SLC7A6, KIN, SYTL1, EHF, CYP4F22, USP42, PREB, KMT5B, NR1H2, PAQR4, COCH, POLD3,
DDX6, EFNB1, DOLK, ZBTB12, HADHB, CYTH2, U2SURP, ADAMTS12, NET1, NDUFAF1, MCRS1, EPHX4, HDAC9, CDK5RAP1, FAM111A, RRP12, TEAD4, UQCR10, HOXD13, RAC1, EPN2, DERL2, HSPA5, TMCC1, DMWD,
DUSP11, CRAMP1, BNC1, SALL4, CT45A5, TMBIM1, SNX29, CAPRIN1, TMEM143, RHOT2, BRCA2, BRD2, SUV39H1, DDX54, DERL1, PRP4K, TAF13, SPAG16, CEP290, RBM22, TMEM214, RMP64, WDR43, UNC5B, KDELR1,
NOP53, TNKS, A2ML1, MRM2, ZNF446, CLDN11, GOLGB1, TPP2, DGAT1, PDS5B, PAK1IP1, INAVA, ACOX1, HDAC3, AHCTF1, ZDHHC8, SNAP23, CNKSR3, TMEM238, F3, IL15RA, NUSAP1, CDH1, ZNF274, YARS2,
TGFA, FLRT3, BARD1, NOA1, KIAA2013, HADHA, ATP1A1, CYTH3, ATF7IP, C1orf159, MYO3B, VANGL1, PTGFRN, KIF22, DDX10, TACC1, RTN4R, INO80, CCNA1, GPR108, ZDHHC5, NIPA1, SORL1, EI24, ZMYND11,
NCOA4, RRAS, SETD2, USP36, CTDSPL, IGSF10, TMEM87A, TYSND1, ATP2A2, MTBP, RPN1, TNFSF10, ENTPD3, ATP12A, CDC42SE2, GRHL2, EVC2, CALR, SFSWAP, RIOX2, ZNF544, ATL2, CDCA8, MUC20, CPA4,
GFER, TP53RK, FARS2, NID2, SACK1D, MSLN, TP73, TMEM40, JUNB, ACSS1, GOLGA1, ICE1, TMEM126B, RNF6, ORAI1, BAZ2A, ARHGAP32, NIPSNAP3B, UPK3B, GTF3C2, BRI3BP, NUCB2, PCGF5, RAB10, FBXO28,
TREM1, RAB3D, EBNA1BP2, NVL, MARVELD3, RPUSD3, SLF2, RBM19, RAD18, HES1, SLC1A5, ZNF639, CTNNA2, CARD14, RNF223, COL4A1, TNRC18, KRT3, CTNNA1, ITGB4, WDR76, H2AC18, COL17A1, KBTBD6, TAF1A,
SERPINB13, MARCHF6, CUX1, HCAR2, BTN3A3, CENPW, ALX1, CYP4F11, RBM45, TAF4, PRNP, CENPI, ALAS1, TRPC1, RRAS2, SLC25A30, DDX50, PHF2, LSM14B, TSPAN13, OTOA, SLITRK5, ZBED4, CILP2, EYA1,
C6orf89, ARL13B, MUC16, NUMB, PAX6, ATP1B3, DENND4B, NRM, SDCCAG8, GLYR1, GLB1L3, RBBP8NL, GRK5, RAB38, PTOV1, ZFP1, TRMT61B, ATP1A3, STEAP3, FBXO38, MTFR2, DCLRE1C, TRPM4, CDH3, PLSCR3,
TMEM54, NRIP1, RUNX3, PTP4A3, ST14, GOLGA7B, GTPBP8, INPP5A, FGFR4, TRIM28, CSNK1G2, CEP295, SKI, SYNGR2, BRWD1, ZBTB40, ZNF35, PUSL1, REST, VAMP2, ZNF8, CRELD1, CLEC2B, DCAKD, TAF2,
RALY, PERP, IK, SEMA3D, DGCR8, SPX, CANX, COBLL1, MRPS16, WDR26, CGRRF1, POLE, MTG2, MRPL17, KNDC1, LSG1, ITPRID2, KNL1, TAF1, HGFAC, CDYL, BTN3A2, CEP89, APC2, KITLG,
CRB3, MRPL33, ACADVL, MRPL39, MYOF, PYCR2, FANCA, HLA-G, CNTNAP3B, KLHL26, NFS1, RPGRIP1L, BAIAP2, SACK1H, ISOC2, SLC7A1, ZNF436, DDB2, RACGAP1, MARCHF5, AMOTL1, B3GNT9, RARG, PITPNM2, SIMC1,
CCDC90B, EDAR, BTN3A1, TAF3, RESF1, RNF139, AQR, PCDHB10, LAMP3, BAHCC1, EPB41L1, PDCD11, APOL1, CLP1, BTBD9, CTNND1, ZNF335, RAB35, ELOVL7, DNAJC10, KMT2A, NIPA2, ZNF816, AMER1, CCDC137,
COL4A6, CCDC8, NECTIN1, ALKBH7, DDR1, MTIF3, CENPL, TBX1, FOSL2, RFFL, MCM10, TMEM92, CEP57L1, TAOK3, PAK6, LTBR, HTRA2, C1QTNF6, CCT7, PLXNA2, EP400, DLAT, ZNF92, RCN3, FAR1,
SACK1G, TM9SF4, SECTM1, HSP90B1, EFNB2, AEBP2, KIF23, PIK3C2A, TPRG1L, ADAMTS5, TP63, ICOSLG, FZD6, MIER2, ERCC6, RMDN2, OAS1, PRODH, C6orf136, MAD1L1, EMSY, SPTY2D1, KIF20B, NKTR, LCLAT1,
ATP1A4, MANEAL, HYCC2, KLHL13, SEL1L3, HCFC2, TMEM242, TAPBP, FAM204A, AURKB, DHX37, RNF19A, CCNYL1, TMEM141, JPH2, ATAD2, USF2, ZBTB7A, ZNF106, TNFRSF8, RFX1, FER1L6, CAT, SEC63, GOLGA7,
TIMM23, RHBDL2, NIPAL1, ATPSCKMT, ELFN1, SP140, TFAP2A, PTGES, SGO1, TEX15, NEUROD1, ZNF658, EGFR, CENATAC, KLK8, SACK1B, MYO1B, CDKAL1, TPX2, CD59, PKP3, TRIM29, RBM7, SH3TC1, ARL6IP6,
RRP7A, UHRF1, CLPP, ALG10, CDC5L, BCL2L1
